C-X-C chemokine receptor activity (GO:0016494)
Homo sapiens, miEAA, GO Annotations indirect mature

microRNAs (47):
- hsa-miR-29a-5p
- hsa-miR-6864-5p
- hsa-miR-622
- hsa-miR-4524b-3p
- hsa-miR-6802-3p
- hsa-miR-494-5p
- hsa-miR-98-5p
- hsa-miR-26b-5p
- hsa-miR-494-3p
- hsa-miR-548s
- hsa-miR-298
- hsa-miR-204-5p
- hsa-miR-3179
- hsa-miR-3185
- hsa-miR-6832-5p
- hsa-miR-4725-3p
- hsa-miR-9-5p
- hsa-miR-4435
- hsa-miR-6849-3p
- hsa-miR-1306-3p
- hsa-miR-126-3p
- hsa-miR-3194-5p
- hsa-miR-150-5p
- hsa-miR-4271
- hsa-miR-6783-5p
- hsa-miR-146a-5p
- hsa-miR-100-5p
- hsa-miR-6780b-5p
- hsa-miR-22-3p
- hsa-miR-335-5p
- hsa-miR-146a-3p
- hsa-miR-3187-3p
- hsa-miR-7515
- hsa-miR-4701-5p
- hsa-miR-451b
- hsa-miR-6828-5p
- hsa-miR-4293
- hsa-miR-224-5p
- hsa-miR-133b
- hsa-miR-9-3p
- hsa-miR-139-5p
- hsa-miR-411-5p
- hsa-miR-663a
- hsa-miR-4480
- hsa-miR-588
- hsa-miR-101-5p
- hsa-miR-6823-5p
